microRNA set: AUUGUCU
Species: Mus musculus
Database: miEAA, miRBase Seed family mature

microRNAs (1):
- mmu-miR-7233-3p
